# Hematopoietic cells, Lung

Organism: Mus musculus
Source: singleCellBase
Tissue: Lung

Markers, PMID 32317643 (2):
- Ptprc (protein tyrosine phosphatase receptor type C)
- Vav1 (vav guanine nucleotide exchange factor 1)

Papers: Collagen-producing lung cell atlas identifies multiple subsets with distinct localization and relevance to fibrosis
